# CDK9

Organism: Homo sapiens
Source: Harmonizome dataset KEA Substrates of Kinases
Set type: kinase
Association: substrate-kinase associations from low-throughput or high-throughput phosphoproteomics data
Measurement: association by data aggregation

cyclin-dependent kinase 9. The protein encoded by this gene is a member of the cyclin-dependent protein kinase (CDK) family. CDK family members are highly similar to the gene products of S. cerevisiae cdc28, and S. pombe cdc2, and known as important cell cycle regulators. This kinase was found to be a component of the multiprotein complex TAK/P-TEFb, which is an elongation factor for RNA polymerase II-directed transcription and functions by phosphorylating the C-terminal domain of the largest subunit of RNA polymerase II. This protein forms a complex with and is regulated by its regulatory subunit cyclin T or cyclin K. HIV-1 Tat protein was found to interact with this protein and cyclin T, which suggested a possible involvement of this protein in AIDS. [provided by RefSeq, Jul 2008] (NCBI Entrez Gene Database, 1025)

Genes (14):
CDK9, DHX30, H1-1, HEXIM2, NCOA2, NR2E3, POLR2A, PPARG, RB1, RCHY1, SMAD1, SMAD3, SUPT5H, TP53

Link: http://www.ncbi.nlm.nih.gov/gene/1025
